aplasia of lacrimal and salivary glands
Drosophila melanogaster, Alliance of Genome Resources disease annotations

A syndrome characterized by irritable eyes, epiphora, xerostomia, variable aplasia or hypoplasia of the lacrimal, parotid, submandibular, and sublingual glands, and absence of the lacrimal puncta that has material basis in heterozygous mutation in the FGF10 gene on chromosome 5p12.

Identifier: DOID:0111549
Synonyms: ALSG; congenital absence of lacrimal puncta and salivary glands
Parent terms: is a autosomal dominant disease; is a salivary gland disease; is a lacrimal apparatus disease; is a syndrome
Evidence codes: IEA electronic annotation

Associated genes (1):
- bnl (branchless): implicated via orthology, IEA based on FGF10 (Hsa)
